Gene set: SNRPD1
Species: Homo sapiens
Database: Enrichr library huMAP
Set type: proteins that physically interact with the named protein or belong to its complex
Resource: http://proteincomplexes.org/

Genes (20):
CD2BP2, CDC73, DDX17, DDX23, EIF2S2, PRPF19, PRPF31, PRPF40A, PRPF6, PRPF8, PSIP1, SF3A1, SF3A3, SF3B2, SF3B5, SNRPB2, THOC2, U2SURP, USP39, WBP11
